Organism: Homo sapiens
Source: HGNC gene groups

Members (4):
- NRG1 (neuregulin 1)
- NRG2 (neuregulin 2)
- NRG3 (neuregulin 3)
- NRG4 (neuregulin 4)

Gene group: Neuregulins (NRG)
Identifier: HGNC group 1629
